Acute Alcohol Sensitivity
Homo sapiens, Rat Genome Database disease ontology annotations

Identifier: DOID:9006912
Parent terms: is a Alcohol-Related Disorders
Evidence codes: IAGP association of genotype and phenotype; ISO sequence orthology

Genes annotated directly (2):
- ALDH2 (aldehyde dehydrogenase 2 family member): IAGP from ClinVar PMID:15902904; IAGP from ClinVar PMID:25741868; IAGP from ClinVar PMID:28492532 | susceptibility, IAGP from OMIM
- PNOC (prepronociceptin): ameliorates, ISO PMID:21223310
